# H3K4me1 testis mm9

Organism: Mus musculus
Source: Enrichr library ENCODE Histone Modifications 2015
Set type: genes marked by a histone modification in a cell type, from ChIP-seq
Resource: http://genome.ucsc.edu/ENCODE/downloads.html

Genes (2000):
Gjd2, Smim20, 1700026F02Rik, Lrrc14b, Gm1110, Vill, Ccdc180, 1700017J07Rik, Neurl1b, Cth, Ap4s1, Sack1f, Accsl, 1700110C19Rik, Stk10, Ppp1r36dn, Pou4f2, Krr1, Tiam2, Tceal3, Abcb6, Lrit3, Ppig, Gypc, Cav3,
H2-Aa, LHFP, Qrfpr, Hinfp, Plekhb1, Disc1, Rsph9, Klf7, Ect2l, Cyp7b1, Snora3, Mir18, Met, Dip2c, 6030498E09Rik, 4930523C07Rik, Tmem269, Mybpc1, Entpd7, Glod4, Syce1l, Hmox1, Gfra1, Dapk2, Pcsk1,
Prodh2, Lrrc4b, Fbxl21, 4930562C15Rik, Plpp4, Abca8b, Uggt2, Zfp64, Med31, Dpysl5, Tfap2c, Ifrd2, 4930455B14Rik, Ppp1r3e, Rhov, Cd79a, Tspyl3, Ttf2, Mir290a, Fbxw17, Cplx3, Pyy, Fgf20, Cldn11, Gpr6,
Amotl2, Galnt5, Acsm4, 4930542C21Rik, Pisd-ps2, Ubash3b, Nrtn, Efhb, Mir802, Kcnk15, Foxo6, Rpl36a, Ankrd23, Spatc1l, Dusp7, Spaca1, Arhgef25, Slc14a1, Grin1, Tmem151b, Crygn, Gga2, Stk38l, 4933417E11Rik, AU015836,
Rph3a, Kctd16, 2010204K13Rik, Foxe1, Shisal2a, Pdf, Rap1gap2, Efnb3, Txn1, Ttc23l, Pdzrn4, Fem1al, Nop10, Ptchd1, Mmd, Cpne5, Noxa1, Rtn4r, 5730412P04Rik, Igfbp6, Dapl1, F630206G17Rik, Itgb2, Capn12, Spmap2,
Parvb, Plcxd2, Hhip, Tnni2, Pkia, Eogt, Sash1, Ldlrad4, Rgs4, Tmem74, Zc3h12c, Snx7, Slc36a4, Tbx1, Litaf, Cntn2, Prxl2c, Ptx4, Lrrc8d, Hoxd13, Gm6567, Pld3, Spc25, Zfp945, Mir3074-2, Sema5a,
0610043K17Rik, Sdr39u1, Trim17, Hmgcl, Pasd1, Plgrkt, H1f2, Gm10033, 2610318N02Rik, Sult4a1, Frmd5, Srbd1, Thra, Slc44a3, Krt222, 1700020L24Rik, Kyat3, Mir449b, FUT10, Zfp28, Babam1, Dlg5, Parp6, Topaz1, Rfx5,
Serpinb5, Zfp786, Fcamr, Usp49, Armcx1, Pde1b, Rab25, Pkdrej, Col6a2, Tert, Tm6sf1, Trp53inp2, 4930596D02Rik, Zfp7, Tnfsf11, Dnajb13, Gm11747, Slc35f2, Plekhh2, Mppe1, Ifi44, Mrps22, Misfadt, Oxct2a, Slc2a13,
Tstd1, Telo2, Lmcd1, Zfp958, Rgs19, Zfp68, Glrb, Rasl10a, Adamts12, Gm16386, Bdkrb2, Rufy2, G630093K05Rik, Gm10421, Papln, Duoxa1, Cyb561d1, Nedd4l, Grhl3, Dnlz, Mir1936, Epsti1, Unc45a, Eif4e, 4930581F22Rik,
Il17b, Tmem17, D16Ertd472e, Cib2, Kalrn, Nrsn1, Tmprss2, Kcnq4, Ak3, Vstm2a, Mir1199, Panx2, Atp1a1, Ctsc, Enho, Elmod1, Stk3, Rom1, Dleu7, Bche, Dgki, Cytl1, Gm5095, Zbtb37, Lrrc36,
Slc32a1, Cldn14, Smim10l2a, Nucb2, Ablim2, Calhm2, Tmed4, Prok2, Tlcd3b, Gm11110, Fsd1, Lrrc63, Mir339, Pbxip1, Mttp, Pmepa1, Metrn, Klhl23, Uck1, Apmap, Depdc1a, Grip2, DBC1, Fggy, Rab3ip,
Mapda, Fam124a, Ccdc166, Ncf2, Mir467f, Krt84, Mtx3, Drp2, 2410003L11Rik, Eps8l1, Ctsl, Il34, Farp2, Mei1, Dynlt5, Irx6, Acss3, Dock7, Gprasp3, Pomgnt2, Dydc1, Slc6a3, Kcnt1, Alkal1, 1700031A10Rik,
Pcdhgb7, Ism1, Septin11, Sfrp5, Zfp954, Alas2, Rps6kl1, Ttll6, Orm3, Zfp595, Gm20751, Rgs16, Zkscan5, Arl11, Acsm3, Hpse2, Lctl, Otulinl, Mbnl2, Crybb2, Tro, Tek, Pigo, Gapvd1, Zswim2,
Igsf10, Mir1894, Dnajc5g, Tbx15, Sec24d, Ubxn2b, Hip1r, Cdk19, P2rx5, Lhx5, Zfp185, Pabpc5, Pelo, Cd46, Cbx2, Aox3, Trim42, 2610528J11Rik, Nr1h4, Piwil2, Mrgpre, Pir, Rrp8, Fgf16, Pnoc,
Mtap, LOC666331, Hunk, Pcsk9, Slc16a9, Myl1, Lrrc74a, 4933406J10Rik, BC049635, Degs2, Clic3, P2ry4, Epyc, Lrrc66, Clpb, Bmp1, Ager, Lcn11, Akap12, Diras2, Tnc, Ucp1, Sec22c, 4930522O17Rik, Rfesd,
Heatr5a, Tradd, Bbof1, Mtmr7, Gtf3c3, Birc3, Got1, Gm9920, Mir24-2, Spaca4, Styxl2, Slc22a2, Slc29a2, Cuedc2, 4930563F08Rik, Hadh, Gm10415, Podxl, Trmt1, Gltd3, Izumo1r, Ndufa7, Klhl6, Hand2, Stk32b,
Ank1, Slc7a7, Idh2, Fibcd1, Btnl10, Ccn3, Eml5, Qrfprl, Fhl2, Tex21, D130020L05Rik, F5, Rab13, Npl, Acta2, Zfp874a, Zfp146, Drc11, Ccdc182, Otof, Lhx1os, Aff3, Col4a1, Cypt12, 4930567J20Rik,
Ramp2, Nsg1, Mzb1, Prelid2, Gm4961, Slc46a3, Dio1, Vps41, Arhgef38, Egfem1, Camkk1, Src, Crhr1, Cldn18, Ubl5, Pnp2, Slc17a5, Kcnj10, Lrrc15, Inpp5f, Sgsm1, Prss50, Pakap, Abcg4, Hykk,
Slc4a3, Rmdn1, Klc3, Fancd2os, Nupr2, Tagln3, Kcng3, Prr23a2, Mettl21a, Prkg2, AA387883, Pgap3, Rbm20, Osbpl3, Nrg1, Ccdc32, Plaat5, Pcdhac1, Mycl, Surf1, Pla2g4b, Disp2, Cacng1, Crygc, Rasl12,
1700047G03Rik, Ephb6, Neto1, Plekhd1, Cyb5a, Cdkl1, I730028E13Rik, Mall, Trpc7, Popdc3, Ccdc122, Aldh1a3, Prox2, Sra1, Apoc1, 1700054A03Rik, Timp2, Abcc4, Irx4, AI316807, Lpar1, Nrros, Lonrf1, BC048403, Thap3,
Tgm7, Hnf1a, Ace3, Ceacam16, Il4ra, Mecr, Krt71, Gspt2, 2410004I01Rik, Gfra2, Mpped1, Gm10190, Zscan26, Lman1, Serpine2, Plac8, Selenon, 4930404H11Rik, Hdac11, Myh11, Prune2, Rbis, Zfp541, Oas1b, Entpd2,
Nipsnap3a, Cr2, Rmdn2, Ndrg4, AI413582, Cep15, Slx1b, Mtus2, Trim62, Tfrc, Prpsap2, Plekhf1, Pgls, 1700081H04Rik, A930011G23Rik, Hoxa5, Aff1, Prmt9, Pepd, Esx1, Snord58b, Myo3a, Kdr, 4833422C13Rik, Sms,
BC048609, Cacna1d, Sgms1, Znhit1, Top1mt, Pygl, Jpt2, Pfkl, Myo16, Ccdc160, Gad2, Unc13b, Gstt1, Blcap, 1700060C20Rik, Tmem150b, Tbx6, Mgmt, Trabd2b, Tmtc2, Patl2, 4930546C10Rik, Spry4, Mvb12b, Cerox1,
Ptges2, Nt5c3b, Elapor2, Rbakdn, Bst1, Prpsap1, D6Ertd474e, Gm20257, Mlx, Aqp8, Thsd1, Col5a3, Meg3, Hdac10, Vgll2, Tcf15, Ramp3, Sacs, Txnrd1, Ak8, Gm20754, Cdh5, Kcnn3, Nae1, Lpar3,
Efhc1, Washc2, Eif2ak2, Celf2, Scn1b, Dynlt3, Scamp3, Fblim1, Slc5a8, Arnt2, Klf6, Meltf, Ptpn22, Ptprb, 1700048O20Rik, D6Ertd527e, Sv2a, Ubp1, Ahnak, Vstm2b, Mcm10, Dnmt1, Cad, Zfp551, Unc5c,
Ppfibp2, Rap1gap, Rbp4, Hps6, Sh3glb2, Scp2, Pik3c2g, Gaa, Spata18, Coro2b, Abhd1, Vegfc, Zan, Iftap, Kcnk12, Flrt2, Pde1c, Rad50, Emc9, Mb21d2, Sds, 3300002I08Rik, Aldh1b1, Foxs1, Col9a2,
Ccdc93, Fgf6, 4931408D14Rik, Mogs, Fbxl8, Cartpt, Lck, Mmp23, Ap5s1, Adgrb2, H2ac15, Nkx2-3, Cnn1, Ppif, Thy1, Sun3, Mcm2, Atoh7, Rbm34, Ngef, Hapln1, Fam20c, Dclre1c, Mir3069, Pcdhga9,
Rad51ap2, Gipc3, Sdk2, C1qa, Kcnj5, Sorbs2, Fam53b, Dkkl1, Ece2, A2m, Polr2m, Cidea, Gcfc2, 9530052E02Rik, 1700017G19Rik, Rab26os, Dera, Sdc3, St7, Itga2, Atg4d, Cdhr1, Greb1, Med8, Dipk1c,
Cdc42ep2, Slc4a2, Adgrv1, Depdc7, Klhl4, Fgf8, Vangl2, 6430571L13Rik, C1qtnf3, Fhl1, Mypn, Efcab6, A930016O22Rik, Aqp6, Tmc3, Cib4, Ctdspl, Kcnmb1, Pmaip1, Cdh20, Fam107a, Ano6, Col16a1, B9d2, Oplah,
Mat1a, Entpd5, Tsen34, Cdkn2b, Actbl2, Epcip, Bsx, Snord16a, Slco3a1, Pold2, Ms4a19, Ptf1a, Itga1, Agtr1b, Cnih4, 1810013A23Rik, Zfp946, Igfbp7, Thsd7a, Trpm3, 1810012K16Rik, Fat4, Rps6kb2, 4930563M20Rik, Patz1,
Pygm, Cbr1, Mfsd1, Myoc, Rbm19, Zfp961, Adgra2, Fgf12, Aatk, Shroom1, Hbegf, Golph3l, Gm3336, Dyrk4, Mir3067, LOC100503496, Camk4, Erich2, Zkscan4, Bpifb5, Zbtb47, Ly6m, Zfp324, Krt23, Ankle1,
Tlr9, Snora21, Slc4a11, Cd109, Fkbp1b, Mir99b, Pim2, Cpm, Slco6b1, A630072M18Rik, Thbs4, Phf14, Snord34, Eif4ebp3, Dppa5a, Paqr5, Spata16, Catsper3, Cldn15, Mir615, Ctnnd1, Dysf, 4930548K13Rik, Wdr59, Tmem154,
Tor3a, Aqp3, Mboat7, Spaca7b, Ppm1m, Arpin, Cryl1, Hcst, Gm14204, 1700031P21Rik, Arpc3, Bik, Cxcl1, Ada, Trim26, Itgb1bp2, Snta1, Rasgef1c, Trmt10b, Scg5, Arhgef18, Dclk3, Il12rb2, Col1a2, Krt72,
Mir351, Slc22a8, Clip2, Tmem45a, 0610040F04Rik, Mettl15, Mir5100, Tlr1, Rab40b, Thbs1, Cdc25b, Chlsn, Apoc3, Nt5e, Traf4, Btbd3, 4930594C11Rik, Ppfia4, Syk, Alg6, Hs6st2, Klf17, Cfap91, Apba1, Tmem202,
Slc4a10, Eci1, Dcst1, Kcnv1, Smim17, Mir200c, Hilpda, C130074G19Rik, Slc49a3, Ckap4, Nhej1, Cfap45, 1500012K07Rik, Comt, C1qtnf12, Gas2l3, Cyp4x1, Cd44, Hoxb7, Gas7, Gpr160, Mkx, Hs3st4, Lrrfip1, Mogat2,
D330050G23Rik, Golm1, D230030E09Rik, Rbms1, Zfp488, Fyb2, Lyplal1, Pcdhb13, Saxo4, Rnase9, B4galt1, Fam13a, Bpi, Hdx, Tmem200c, Pdp2, Nfasc, Mei4, Rad9a, Mras, E230016K23Rik, Sergef, Sem1, Npsr1, Cnppd1,
Ppt1, Lpar2, Slmap, Ncam2, Dcdc2a, Mab21l3, Mxd3, Hspa1l, Dnah10, Or8b8, Ascl5, Lingo4, Serpinf1, Trip6, Tfpi2, Zpbp, Ccdc81, Mmp15, Rflnb, Orai1, Ccdc154, Scml2, Nipal2, Vgll4, Tbc1d10b,
Spag1, Lrrc8c, Lysmd2, 4930483K19Rik, Lypd6, A230072C01Rik, Akr1b8, Pros1, Irx1, Mab21l4, 1700030M09Rik, Parp14, Kif1a, 4930554C24Rik, Neu3, Atp9a, Csf3r, Erap1, Por, Def6, Fam72a, E330017L17Rik, N28178, Rabif, Pisd-ps3,
Renbp, Yipf6, Plcl1, Gm10782, Rrh, Otop1, Tex38, Rcbtb2, Zfp939, Gm19466, Glyctk, Pde1a, Cdc23, Cdh12, Asb13, Jam2, Abhd11os, Ptrhd1, 4931414P19Rik, Amot, Amer1, Tars3, Smim11, Gm9926, Mdm4,
Slc45a3, Fbxo48, Igsf8, Gm6936, Parp8, Urgcp, Grm3, Pabpc1l, Mgst1, Cd248, Zfp459, Ankef1, Rps28, Rab2a, Zfp54, Elavl2, Mrgpra6, Slc6a5, Hoxd4, Vac14, Ttn, 2610524H06Rik, Kif26b, Esd, Smug1,
Gm16982, B4galnt3, Ebf1, Snord45b, Myd88, Adamts20, Spata9, Grk6, Ndufs2, Plekhs1, AI836003, Kcnj2, Myo18a, Gas1, Kis2, Slc17a8, Ankar, Slc25a2, Wdr17, Pvr, Tmprss13, Cdr1os, Virma, Vax2os, Plekhb2,
Nle1, Cfap126, Cadps2, Cacng7, Ankrd13d, Syt14, Rptoros, Pola2, Rtkn2, Nphs1os, Gpr75, Fahd2a, Gm10658, Cpne2, Mmp24, Antxr2, Olfm3, Ttpal, Id1, Acp5, Fads6, Ppp1r13l, Serpinb9, Rpf1, Ets2,
Nr2f1, Ikzf4, Bcat1, Lcn2, Cnga4, Wwtr1, Ankrd1, 1700047M11Rik, Ajap1, Igf2r, Nt5el, Adck1, Mir1896, Lrrc55, Serpini1, Tlx2, Akap5, Zfp729a, Dusp3, Gpr165, Fbxo16, Ccdc178, Hivep3, Ass1, Chga,
Fbxo43, 4930571K23Rik, Stra8, Ptchd4, Ikbkb, Lta, Htr1b, Ckap2l, Necab1, Pcdha11, Myo3b, Dusp5, Slc16a7, Gm10532, Tmem220, Tmem8b, L1cam, Rtp2, Il17re, Npy5r, Rcan2, Steap4, Gyg1, Nap1l3, Heg1,
Slc16a6, Stx11, Zfp385a, Sh3gl3, Epop, Cryga, Efemp2, Pcdhgb6, She, Fsip2l, Mir449a, Erbin, Smad9, Stac, Tmcc1, Aldh1a2, Tex36, Tmem229b, Pstpip1, Gnpda1, Ache, Fam32a, Tbc1d22bos, Ankrd53, Bhlhb9,
Art4, Dok1, Ly6g6d, Hjv, Spink4, 5430403N17Rik, Gnal, Sbspon, Ccdc51, Ypel3, Zfp458, 1700063O14Rik, Ovca2, 1700013H16Rik, Tas2r126, Ccnh, Ca4, Mtfr1, Ptprv, Drc7, Slc18a2, Bnip3, Dusp22, Rab19, Areg, Tmem235,
Fezf2, Aldh3b3, Pvt1, Pde7b, Tbrg1, Got1l1, Pisd-ps1, Cenpa, Mageb16, Mphosph9, Boc, Tmem253, 4930567H12Rik, Drg2, Fis1, 1700022H16Rik, 6530411M01Rik, Fcho1, Ms4a4d, Slc2a12, Mcu, Lrrk1, Ncoa7, Pygo2, 4930406D18Rik,
Pou2f3, Surf2, Lpxn, Fetub, Sult5a1, Lmod2, Slc12a4, Pyroxd1, Slc12a9, Sall3, Pak3, Abca4, Scarb2, Slc4a5, Ccdc120, Tor2a, Mocos, Maob, Slc9a3, Gstm4, Rnf182, Frzb, Zfp90, BC025920, Chd9,
Syt6, Carmn, H2-T24, Rgs7, Lxn, Vaultrc5, Echdc3, Cd80, Sipa1l2, Dpy19l2, Pcbd2, Card6, Fyn, Tph2, 4930447N08Rik, Wif1, Mir375, Ramp1, Adad2, Itpr3, Mims2, Lactb2, Pla2g3, Syce3, 4930547E08Rik,
Coq8b, Chst8, Slfn9, Uaca, Slc22a14, Psma5, 9530026P05Rik, Myzap, 1700049E15Rik, Dipk2b, Nfatc2, Acads, Itgax, Rgs5, Fbxl16, Nr2c2ap, Fbxo25, Dhcr24, Mthfd2l, Tmem192, Ikzf2, Aph1b, Zcchc24, BC125332, Wwc1,
Caskin1, Cdk4, Grip1, Mesp2, Echdc2, Gm8363, Ttc38, Efcab9, 1700092C10Rik, Dennd6a, Pip4p2, 3110070M22Rik, Gpr4, Gas6, Rflna, 4930550C14Rik, Dgkb, Il33, Nlrp4c, Guca1b, Snhg15, St6gal2, Lrtm2, Ube3d, Cabp7,
Btbd16, Tlx3, Scg2, Hikeshi, Prickle1, Lsr, Gata6, Efna2, Gal3st3, Slain1os, Fam135b, Mapk10, G6B, Rnf43, Glp1r, Cd1d2, Gstm1, 2900060B14Rik, Ppp2r5b, Cpne8, Pgm1, Anks1b, Pex10, Mettl18, Mocs1,
Tubb6, Tmem178, Cpox, Gm6213, Mmp16, St8sia6, Naalad2, Lum, Ifih1, Tmt1a3, Zhx2, Snord49a, Uevld, Gm11468, Clic5, Bcl2, Scn7a, Hoxd9, Ggnbp1, Daw1, Nr3c1, Rad54l, Col11a2, Mir5126, Acot10,
Vwde, 2900076A07Rik, Eng, Bank1, Cd93, 1700034J05Rik, Ly86, Syne1, Nme4, Gli3, Scgb1a1, Cyp20a1, Tnfsf15, Rpp25l, Lmo7, Cntn5, St3gal4, Gm19583, Aox2, Oca2, Adam18, Cnpy2, E130201H02Rik, 1700016H13Rik, Mir5108,
Parp4, Fap, Zfp976, Trhde, 4933411E08Rik, Nectin4, Asxl3, Capstert, Cfap58, Gbp7, Ndufaf6, Crip3, A230108P19Rik, Cdc50b, Kif13a, Esrrb, Fam114a1, Ssc4d, Gm21057, Iglon5, Htra3, Spmip2, Cntnap4, Triobp, 1700020A23Rik,
Rpusd3, Psmb9, 6820408C15Rik, Dap3, Pcmtd1, Kbtbd8, Rprm, Dhx34, Rhpn1, Nmbr, Snx24, Ptgr1, Cpsf6, Spr, Prss40, Slc6a20a, Rcsd1, Chmp4c, Mamdc4, Mir5135, Dppa2, Cd7, S1pr3, Eps8l2, Calcoco2,
Comtd1, Dmtn, Rhebl1, Olfm4, Tmem69, Lpar4, 2210409E12Rik, Trim67, Ntpcr, Edn3, Trim25, Samd12, Wnt7b, Tacr1, Nek3, Poll, Hs6st3, Rassf9, Arvcf, Ctxn3, Mcoln3, Nacc2, Zfp572, 4931431B13Rik, En1,
Adamtsl5, Mir181a-1, Tmem40, Rhox1, Spaca7, Pxt1, Gucy1a2, Col27a1, Tcof1, Ube2c, Rwdd3, Scap, Fam180a, Kif4-ps, Chd2, 4921531P14Rik, Sec13, Slc7a2, Sh3pxd2b, Pam, Kcnma1, Foxi3, Jagn1, Krt24, Zbp1,
Smpdl3b, Ppp2r5d, Tspan15, Gstt4, Phactr2, Fam162b, Sdf2l1, Acadm, Itgbl1, Gria2, Gm20098, Rpe, Fzd4, Esrp2, Scel, Ogfrl1, S1pr5, Stat5a, Hoxc13, Ccdc39, Lsamp, Map3k15, Kctd19, 2310069G16Rik, BC024139,
Rit2, Ccn6, Col4a2, Rabac1, 4921513I03Rik, Cend1, Irf6, Pln, Dlec1, Prdx6, Hsd11b2, Pgap2, Cttnbp2, Retreg1, C2cd4d, Bag3, Atp5me, Prss21, Cdyl2, Kcnu1, Drc2, Myl2, Loxhd1, Spsb1, Rccd1,
Tma7, 4930447A16Rik, Gnb4, Col9a3, Dixdc1, AF357399, Mtnr1b, 4930579G18Rik, Rasgef1a, Gse1, Sh2d7, Magea14, Bak1, Zfp882, Gngt2, Gabra2, Kcnk6, Pole4, Pus1, Taok2, Shisa6, Nmu, Mrm3, Mir181b-1, Rgsl1,
Barx1, Ltbp2, Wmp, Wdr90, Reln, Bambi-ps1, Hdac4, Mir1a-1hg, Ido2, Abca1, Ccn4, Pcdhgb4, Gnrh1, AI197445, Kdg4, Tgfbi, Elf3, Pnliprp2, 1110038B12Rik, Lancl2, Kcns1, Tbx3os2, Naaa, Gjb3, Ereg,
Clhc1, 4933433H22Rik, E130018N17Rik, Serpinb6b, Spata32, 8430437L04Rik, Nfyb, Gdf7, Cfap47, Srl, Grid2, Cln6, Tnnc2, Mir3093, Nrxn2, Ano3, Col1a1, Col4a3, Irf1, Fchsd1, Hmox2, Pacsin3, Slc6a14, Mir9-2, Inf2,
Dsg2, Zup1, Arrdc5, Nme8, C530005A16Rik, A730043L09Rik, Slc9a2, Cox7b, Foxq1, Tmed1, Odf1, Adcy9, Tm4sf5, Krt18, Dnase2a, Il18bp, Smim43, 4930568G15Rik, Papss2, Lcmt1, Gm128, Dnaaf6, Sec16b, Armc12, Angptl1,
Isoc2a, Retsat, Lyrm7os, Jph3, Batf, Acsf3, Htr3a, Gjb2, Clrn1, Gdf10, Ripk2, Hand1, 4930455J16Rik, Krt81, Cckbr, Hcar1, Mir3065, Agpat2, Gulo, Abr, Iqcf5, Cntnap2, Bicra, Hypk, Magea10,
Saxo1, Esrp1, Prr15l, Cachd1, Ggh, Ccdc8, Uckl1, Lin7a, Itsn2, Adcy7, 1810008I18Rik, Actrt3, St8sia1, Il4i1, Zfp40, Fbn2, Emb, Cdx1, Ppara, Tspoap1, Xkr8, Tet2, Ndufa3, H4c3, Gm1653,
Tat, Gldnos, Tbrg3, Prkcq, P3h2, Atic, Gpr156, Htr6, Syn1, 4922502N22Rik, Lama2, Arap3, Rrm2b, AA987161, Tmem232, Il1rap, Nit2, Slitrk2, Ndufa13, Ephb4, C030006K11Rik, Zfp329, Mir9-3, 4930500L23Rik, Dusp23,
Fgf10, Zfp711, Dnah7a, Plekhg1, 1700001K19Rik, Hnf4g, Cuzd1, Tdrp, 4930520O04Rik, Zfp568, Cenatac, Nsg2, Insc, Ltbp1, Atp6v1c2, 4930573O16Rik, Kcnd1, Acot6, Zfp109, Adcyap1, Asic2, Lrcol1, Crygb, Mdp1, Ube2l6,
Cetn1, Edaradd, H4c14, Prdm5, Cacng5, Ckm, Msl3l2, Rbm43, Ttc22, A330076C08Rik, Zc3h12d, 2010310C07Rik, Ppp2r2c, Gabrg3, Dpysl3, Mirlet7e, Sin3a, Gm16023, Mindy4, Jade2, Gucy2c, 1700094M24Rik, 2700070H01Rik, Tm2d3, 4930402F11Rik,
Trhr, Fcer1g, C030034I22Rik, Mad1l1, Ephx2, Cebpe, Egr2, Dpcd, Itgb3, Lhx2, Rundc3b, Gm11529, Zbtb14, Mir194-2, Tmem223, Gm20556, Lhcgr, Cd70, Sgpp1, Trim6, Lrrc20, Bbln, Chek2, Rhpn2, Mir1904,
E530011L22Rik, Alkal2, Slc13a3, Flot2, Elovl3, Hgfac, BC051665, Afap1l1, Gm12830, Apela, Scoc, Crebzf, Krtap12-21, AU022751, Prr16, Pla2g4e, Nrgn, Dhrs13, Gimap8, Mir298, Adgrl4, Dnajc28, Ftx, Atp6ap1l, 1700030A11Rik,
Cd52, Kcnab1, Cd55, Alk, Evpl, Slc47a1, Cyp4f13, Arhgap28, Pfkfb1, Ngb, Gjd2os, Gal3st1, Eapp, Dsc3, Bcl6, Rims1, Dnah7b, Cnksr1, Mir761, Dusp2, Hoxa11os, Plat, Cited1, Nrip1, Mid2,
Smpd1, Vps50, Srgap2, Slc9a5, Gpr101, Magi2, Cdk14, Nicn1, Nipal4, Cyct, Grtp1, Gm1976, Tcf25, Zfp120, Tmem72, Flvcr1, Cobll1, 4933436E23Rik, Adm2, Mia2, Zfp566, Greb1l, Slc52a3, Mccc1os, Rab7b,
Lrif1, Spag17, Dll1, Tnfaip8l3, Tmem50a, Fas, Garem1, Fzd10os, Foxr1, Nkx2-6, Trpc4, Lingo3, Dock5, H2bc21, Sh3rf3, A4galt, 4930543E12Rik, Dgka, Celsr1, Psen2, 1700071K01Rik, Irs1, Ppp2r3c, Pom121l2, St3gal3,
Rgs3, Clcnka, Sgcd, Pcnx2, Gdpd2, Vrk1, Mir199a-2, Grid1, Hmgxb3, Prpf39, Dbx1, Ppdpf, Slc35b3, Eif2b5, H2-T11-ps, Rapgef4, Tceal6, Egfr, Aaas, Spin2c, Mlkl, Gsap, Fut8, Tmem117, Pcdhgb2,
1700018A04Rik, Epha3, Fam163b, Capsl, Vps35l, Chadl, Nbeal2, Apob, Prkaa2, Nemp2, Gna15, St6galnac2, Uck2, Elf4, Fam131b, Gm8096, Sh3rf1, Ebf3, Prss59, Commd4, Abca3, Htr1f, Matcap2, Fam184b, Zbtb39,
Prtg, Mtpn, Suclg2, Kif6, Mus81, 1700110K17Rik, Capn5, Nenf, Plekha8, Rapgefl1, Tfpi, Prr22, D630041G03Rik, Phf19, Ublcp1, Sh3bgrl, Alpl, Ca10, Sbk2, Mtnr1a, Slco2a1, Ndufa12, Lrrc34, Pmel, Tspan9,
4930452N14Rik, Usp18, E130008D07Rik, Hacl1, Cacna1a, Gpc1, Ifnlr1, Csrp1, Ttc29, Hmgcll1, Zfp747, Fhod3, Arfgef3, Psmg1, Zfp628, Eif4e1b, Trf, Ocln, Medag, Mtcl3, Usp33, Slc46a2, Klc1, Pigyl, Cimap1c,
Fndc4, Asph, Spef2, Notch2, Khdrbs2, Chuk, Gm826, Hoatz, Ss18l2, Upk3b, Rnf135, Chm, Ctso, Mcrip2, Capn2, Macrod1, Drd2, Snhg20, Rnf215, Jdp2, Zfp994, Gpr35, Them7, Odad2, H3c2,
Polr1f, Cxcl14, Fgf1, Wfs1, Pnisr, Vstm2l, 1700006H21Rik, Tmem63b, 7530416G11Rik, Snora64, Adck5, Rab3d, AIM1, Stard8, Ttc39a, Chac1, Wdr72, Uvssa, Nptx1, Mpz, Cpxm1, Zdhhc15, Selenoh
